hip joint primordium
Mus musculus, Alliance of Genome Resources curated wild-type expression

Identifier: EMAPA:17739
Parent terms: is a hindlimb joint primordium; part of hip mesenchyme
Aspect: anatomical structure

Genes expressed here (6):
- Gli2 (GLI-Kruppel family member GLI2): (TS22, RNA in situ) PMID:19815519
- Gsc (goosecoid homeobox): (TS22, immunohistochemistry) PMID:24290375
- Osmr (oncostatin M receptor): (TS22, RNA in situ) PMID:12049776
- Pax3 (paired box 3): (TS22, immunohistochemistry) PMID:24290375
- Gli1 (GLI-Kruppel family member GLI1): (TS22, RNA in situ) PMID:19815519
- Trps1 (transcriptional repressor GATA binding 1): (TS21, RNA in situ) PMID:18054290
